Organism: Homo sapiens
Source: DisGeNET, curated associations
Class: Finding

Associated genes (5):
- ABAT (4-aminobutyrate aminotransferase): score 0.30; CTD; 1 papers
- CHRNB2 (cholinergic receptor nicotinic beta 2 subunit): score 0.30; CTD; 1 papers
- PMP22 (peripheral myelin protein 22): score 0.30; CTD; 1 papers
- ATXN7 (ataxin 7): score 0.30; CTD; 1 papers
- TTPA (alpha tocopherol transfer protein): score 0.30; CTD; 1 papers

Disease: Reflex, Triceps, Decreased
UMLS: C0751481
